vab-7 (Homeobox protein vab-7) (part 3 of 4)
Caenorhabditis elegans, TF2DNA, genes with a predicted binding site upstream

Predicted targets, continued:
rin-1, F59D6.1, C38C3.4, srz-103, C30F12.2, wht-7, T25B2.3, snai-1, srj-6, F17C11.13, clec-253, Y38C1AB.5, aex-5, fbxa-46, wac-1.1, F34D10.3, eps-8, ZK1010.5, ZK1290.1, gtnt-4, pgp-6, K07A12.1, aat-7, C05C12.5, rad-8,
M02G9.4, T02E9.5, C24A3.4, math-43, Y46D2A.3, F43G6.16, Y48E1C.2, F40G12.4, F43C11.1, C06A1.6, T25B6.3, endu-1, ima-3, wdfy-2, B0416.4, cul-3, ugt-52, png-1, R06B10.1, ZK546.4, lido-10, cng-1, prx-6, arrd-25, ceh-41,
C17B7.9, str-226, abhd-5.2, gly-21, drd-5, mrps-31, ift-74, C41H7.2, F13G3.12, F49D11.11, Y57A10A.7, sulp-7, tasp-1, rab-7, M03C11.3, glb-16, abcx-1, T05F1.15, nhr-198, lgc-5, bgnt-1.1, F57G9.7, ZK1128.7, cya-2, C14E2.4,
ZK666.4, mig-10, epic-1, atf-6, F35E8.10, clec-241, T05H4.4, msrp-7, srh-88, acl-8, F26H11.4, fbxc-44, T04F3.1, irld-52, eif-2Bdelta, C34E11.2, syp-6, T07H3.7, K08E4.4, W02D7.5, F26F2.10, srw-83, F55H2.7, nhr-38, K10C2.7,
Y39A3A.4, mmad-1, F15G9.5, cest-24, dmsr-3, gpa-5, F13H10.8, H01M10.1, ced-11, dhhc-11, ZC53.1, dph-1, F10D11.4, spin-2, Y6B3B.9, Y53H1B.4, F45E1.5, R01B10.2, Y69H2.17, scl-11, F36H1.11, C29F7.3, hil-5, srsx-32, F32D8.12,
cah-6, C44B12.6, F40G12.6, srd-53, fbxa-176, F09C6.16, hex-4, nhr-275, F28B3.10, Y6G8.16, srb-15, B0507.9, msp-3, fbxa-150, Y57A10C.8, oac-7, K03D7.8, C04C3.9, T26G10.4, C03A3.1, Y102A11A.9, lgc-12, srt-73, spp-3, ins-14,
mrpl-28, dod-20, cest-1.1, srg-51, shpk-1, B0244.9, ddn-1, Y74C10AL.2, ceh-16, srh-67, rskd-1, F56D1.1, stim-1, fbxa-56, nssp-82, T28A11.22, W03A5.2, cit-1.1, lgc-49, mca-2, C49F5.8, che-2, F58G1.2, R05C11.2, VY10G11R.1,
ZK1055.6, B0432.6, acbp-6, tag-138, srx-84, ubr-5, D1022.2, sre-14, ZC443.7, F31B9.2, nhr-7, kvs-1, ZK1098.6, pfd-5, math-29, Y48G1A.2, lpd-9, fbxa-215, unc-105, srsx-6, str-28, mev-1, F36A2.14, F11A10.6, zig-1,
mrps-10, nduf-6, F35C8.8, try-6, gpdh-3, F32D8.11, toe-1, T27E4.1, cyn-9, fbxc-19, riok-3, ZK909.6, grl-13, mboa-4, Y9C9A.17, ndnf-1, acr-17, C26C6.6, Y55F3AM.13, fbxa-206, brc-1, ekl-4, F35D2.3, nhr-252, T04F8.3,
cwf-19L1, srbc-31, F47B10.3, Y47G6A.7, pqn-70, fbxa-63, R07C12.2, srh-291, smex-1, C25G6.3, Y19D10B.4, Y51H7C.1, Y54G9A.5, srg-20, F46B6.10, srh-89, twk-39, hcp-1, pqn-94, K07A12.5, lec-5, T05D4.5, R151.1, C05D9.3, smcr-8,
W04G5.5, air-2, ttll-15, gpa-8, abch-1, srh-279, C06C6.6, cyp-13A12, ZC443.4, F59A3.2, Y2H9A.4, str-84, ced-8, swan-1, C50H11.13, C55A1.11, B0457.2, dlc-3, nsun-4, czw-1, F07H5.13, ceh-17, srlf-32, F44E2.4, C35D10.7,
F27C1.13, F40F12.9, intk-1, F07G6.3, Y53F4B.19, gfi-2, srd-69, C18D4.3, T05A7.11, C36F7.5, tbcb-1, ucp-4, str-170, F54D11.4, col-178, Y23H5B.3, C36B1.11, dus-2, str-92, R13H4.5, str-248, F21D5.6, pqn-51, Y79H2A.4, ZK858.8,
C55A1.4, srz-95, metl-17, srh-3, ZC168.2, F57B1.6, nhr-64, F18A11.5, cylc-1, srz-15, K02E2.7, T21D12.12, glf-1, drap-1, heri-1, sre-9, F25B4.7, ztf-28, F38A5.6, cyp-34A2, rpb-5, C45G9.10, T23B5.3, txdc-12.2, C17C3.11,
srx-18, cof-2, srsx-35, hpo-31, twk-4, M04G7.1, sre-11, cgef-1, ZK688.11, nssp-67, F32H5.4, anat-1, C15A11.2, F21D5.9, xpo-2, F54D12.10, C36B7.8, clec-265, fos-1, eftu-2, F25B5.5, srj-4, F58H1.2, fipr-15, srx-14,
ceh-44, unc-16, F59C6.16, clec-94, cdgs-1, ZK686.3, ife-5, pals-33, ZK856.4, unc-37, fbxa-149, faxc-2, srt-35, C48B4.6, C10G8.3, F53E4.1, npr-32, C25A8.5, Y55F3AM.5, F19B10.1, acr-14, grd-14, F54D5.23, ZK177.2, T24A6.1,
T09B4.7, srsx-24, F54B3.1, W02H5.10, str-5, M01E5.2, gsp-1, T02G5.11, nhr-208, F26A1.14, C27A2.7, eri-12, ser-4, cutl-27, K07C5.13, ptp-5.2, F25F8.1, B0001.7, F46B6.5, zhit-1, Y43F8C.7, Y71F9AL.8, nssp-16, K04C2.7, yars-1,
spig-16, unc-9, prx-12, Y43E12A.3, ergi-3, gopc-1, cest-12, srh-138, pgam-5, C12D5.4, C08G5.1, ferl-1, try-9, lin-2, nssp-54, rpl-6, lotr-1, scav-5, F14H12.6, K08E4.2, C38H2.3, ndua-2, F14B6.2, AC7.3, mfsd-10,
C11G6.2, T10C6.15, gmd-2, sri-2, act-2, ocr-2, srw-12, ugt-32, F57F4.1, C48B4.12, F20E11.18, suex-2, Y54G2A.19, gld-2, fbxa-106, hyl-1, clec-216, T16G12.1, F54E4.3, san-1, zipt-17, Y43F8B.29, vha-13, ifta-1, ttr-53,
M01A8.1, coa-6, eak-3, ccch-5, dbd-19, K06A4.10, Y113G7B.27, C24H12.1, F21C10.5, F37C12.14, C32A9.1, F20A1.4, C50E3.13, osm-10, magu-4, C37A5.7, Y15E3A.3, his-39, cpr-3, T07A5.7, clec-263, srb-16, T08B2.11, F49E12.12, Y7A5A.20,
tin-13, Y39B6A.27, nhr-156, fbxb-7, Y55D5A.1, ckb-4, C11H1.7, F45D11.16, ins-6, unc-97, F23C8.1, exc-15, mec-5, C46F2.1, utp-11, ruvb-2, Y116A8A.6, C14E2.5, twk-8, dhs-29, C49G7.6, Y59H11AR.4, M163.11, T08G3.11, Y37F4.7,
T28H10.2, gdh-1, K09C4.2, isp-1, ZC247.1, T28F4.6, frpr-3, nra-2, Y7A5A.13, unc-130, abtm-1, slc-25A32, folr-1, Y75B8A.37, gbh-1, arrd-6, T04C12.11, sec-23, trx-5, ZK185.1, ced-13, ZC196.2, sra-24, F37H8.2, pqn-57,
srz-4, rpl-37.1, gap-3, ilys-5, srw-101, K04G2.12, pugs-5, fdgt-1, tag-322, R05G9.3, trx-3, srm-3, asp-2, nhr-148, clc-26, nhr-132, str-208, end-3, col-111, emb-1, col-162, ZK896.4, ldb-1, F53C3.4, gtr-1,
str-32, D1044.7, fer-1, F58G1.9, gck-3, F14H3.15, mrp-6, T25B9.11, C16D9.3, mans-2, srh-1, T22C8.4, mrps-25, R09B5.11, F11G11.5, ift-81, T12G3.2, K09C6.3, M03D4.4, ZC477.7, M199.7, klp-19, ubxn-4, rad-51, W10D9.2,
F44F4.15, H23L24.1, K08E5.6, C55A6.7, abu-6, C15A11.4, col-74, T10F2.5, csn-1, T24H10.4, F32A5.8, srh-297, glt-1, B0507.2, acs-13, lin-26, mjl-1, nstp-3, unc-55, math-39, tass-1, unc-49, nol-16, F01E11.17, T08D10.4,
srg-45, srw-89, vps-2, pyk-1, hira-1, sru-13, mltn-5, srbc-30, hinf-1, R07C3.3, wrk-1, timm-17B.2, srx-120, B0222.1, gtnt-17, Y51A2A.5, M28.2, spig-17, ZC250.5, T04A8.7, ntl-9, lap-1, C47F8.1, M176.5, F47B10.9,
Y59A8B.19, rde-11, tsct-1, Y14H12A.1, H41C03.2, ace-2, ZK1240.5, cyp-23A1, T11F9.22, dlc-4, Y39G8B.9, T24G10.2, srh-72, sss-2, rbr-2, ugt-55, fbxa-20, irk-1, dhs-30, F27E5.9, lin-61, dph-5, ZK287.9, best-13, ceh-22,
srg-42, C09G5.7, T09F5.1, R07B7.9, F28B12.6, srx-60, srw-119, F42C5.3, gpa-6, otub-2, clec-65, aakg-3, W03D8.5, Y60A3A.25, clc-13, C50F7.3, cut-4, C23G10.2, ZK484.3, igdb-2, C06E4.2, rsbp-1, T21B10.4, K11D12.11, K07F5.7,
C38H2.2, Y18D10A.26, grl-2, W09C5.12, dyci-1, C02G6.1, ccpp-1, Y49F6B.9, C08E3.15, ZK813.3, acox-1.3, dpy-4, npp-25, eef-1B.1, T05C1.5, sod-2, sorf-1, tmem-145, F59H6.14, ugt-15, ooc-3, M6.11, srx-78, C25A11.10, R160.4,
nas-19, T20G5.8, msp-76, srab-21, F35B12.9, C24D10.2, srbc-23, srm-5, Y49E10.21, Y57A10A.27, F47E1.4, F26A3.5, egas-1, hda-1, F07B7.8, T05B4.10, T12A7.6, F13H10.3, pax-2, rege-1, qars-1, pisy-1, pals-3, sre-50, C01F1.5,
C25F9.13, let-391, Y42A5A.1, ptr-25, F19C7.3, bcl-11, M03B6.5, pct-1, srg-15, egg-6, F20D6.2, cdc-6, dhrs-4, mix-1, C24H12.4, srap-1, srz-38, C56C10.6, ptr-1, scl-14, M60.7, F21H7.12, C14E2.3, sra-10, lgc-14,
C33G3.4, gnrr-3, ZK1240.9, F57F4.2, zmp-5, zig-13, C53C7.3, raga-1, F47B7.3, srab-24, col-19, nsf-1, srh-134, hot-6, srd-5, haps-1, oac-6, nssp-78, Y73E7A.1, lgc-32, nhr-172, F58A4.6, ZC21.6, inpp-1, fbxc-10,
F22D6.15, egl-26, B0361.3, his-46, gpa-17, ver-1, str-45, rpb-12, ZC239.14, eri-9, H10E21.1, sdc-2, eif-3.G, T01D1.5, F14F8.9, math-17, cutl-3, amx-3, K08B5.1, cest-5.2, lelo-1, gpa-14, T22F7.4, clc-31, srx-48,
glam-5, C05C9.3, mam-5, C41G7.8, fbxa-196, ZC334.7, dpf-2, ZK285.2, cyp-29A4, fipr-13, nssp-73, F54H5.5, fbxb-60, W01D2.3, Y25C1A.6, W04A8.5, C30F12.4, T03G6.3, icl-1, snrp-40.2, srd-23, bmk-1, tmem-107, C27C12.3, F21A3.11,
srt-74, hecd-1, nstp-5, C50B6.3, clec-85, trpp-5, Y82E9BL.19, ctsa-3.1, math-42, igdb-1, F53B7.4, R107.2, C47E8.3, smvt-1, gly-14, ZC178.2, F55B11.7, tbc-6, pqn-24, srt-6, W09G3.7, ced-2, clec-100, gpd-1, F13A2.6,
top-3A, inx-21, T22F3.10, ets-4, prx-3, F32H2.7, C34B2.9, Y43F8B.13, snb-6, mett-10, srh-199, nhr-168, hrpa-2, F16G10.14, spd-3, F32H5.3, clec-122, sfxn-5, C05C12.1, txt-8, sel-8, C52B9.4, gtf-2F1, F23D12.10, F40G9.19,
B0250.8, K02A2.1, npr-27, T22D1.5, gst-34, ZK822.1, unc-104, str-151, B0205.8, trap-3, tag-325, nas-20, hpo-35, C31H2.14, Y45F10B.12, cnnm-2, C50F2.1, arrd-16, F44D12.8, F10E7.1, unc-29, ZC262.4, marc-1, Y73C8C.12, sbds-1,
moa-2, aldo-2, cgt-2, math-47, madf-6, K07D4.6, nol-58, F54B11.7, F57H12.5, F44D12.10, R09A8.9, B0272.3, cyp-13A3, srt-55, lron-4, T22B7.7, B0395.3, mans-1, skr-3, C25E10.13, srh-32, C51E3.6, col-180, npr-19, puf-9,
jmjd-1.2, dnj-25, sri-63, srv-25, rab-8, mtcu-1, F22E5.13, col-58, aco-2, R07B1.13, cyp-44A1, clec-117, col-155, Y34B4A.4, Y51A2D.21, sumv-1, E02C12.9, elo-8, C35E7.11, str-263, sod-5, rpb-11, F36G3.2, mrps-26, Y26G10.5,
F01D5.6, F27E5.3, hlh-2, ddl-3, srh-15, T03E6.9, K01D12.8, sri-54, col-97, Y53G8AR.6, K10D11.3, nphp-4, sre-7, thn-5, C06A5.3, F36H1.12, szy-5, C54G4.2, srw-39, str-12, cas-2, gcy-7, F59A1.13, Y54E2A.4, atg-10,
hpo-15, ZK1225.1, F35C5.1, rabr-1, C47A10.12, T08G5.3, ZK742.6, F49C5.10, ptp-3, srw-67, M151.9, F43C11.2, F57B1.5, T08E11.8, nssp-61, hst-3.1, Y38F1A.2, F39F10.4, romo-1, C48D1.1, slc-30A9, F41E6.8, fbxb-99, Y75B8A.6, dpy-26,
K06H7.1, ZK858.6, cdr-6, B0303.4, C25H3.1, clec-59, C24A3.1, F10A3.16, T28A11.16, msrp-5, nud-1, F54H12.2, dur-1, C05G5.1, math-30, sdz-18, F53G12.9, cgr-1, srxa-15, him-4, srz-16, gst-33, klf-3, C09G12.5, Y49E10.18,
snt-3, acdh-1, Y43B11AL.1, srh-145, B0222.11, F37H8.7, cdc-42, srb-11, nol-14, stip-1, cyp-13B1, bath-23, srg-17, clec-156, srv-24, dyrb-1, T24D5.5, C08F8.13, slc-25A10, rnf-5, ZC15.3, F38B7.2, T16G1.5, yif-1, R144.6,
Y37B11A.3, Y51A2D.13, sre-20, scc-2, clec-153, K01A2.5, srz-42, nssp-20, srh-169, tag-273, daf-36, mrps-16, C36C9.6, F34H10.2, mrps-18C, H25K10.4, fbxa-10, str-252, acr-11, Y11D7A.10, cwp-3, gst-4, F26B1.1, bath-13, T05B4.9,
F17A9.5, mrpl-58, Y59H11AM.4, Y105C5B.18, emb-27, C48B4.3, T02H6.1, nep-11, math-4, vet-6, pugs-4, K07H8.7, sulp-6, K08C9.7, ttr-11, Y17G7B.22, vab-15, C01B7.5, C54E10.7, F19G12.9, ins-11, Y38F1A.1, R102.11, Y24D9A.7, F26F2.9,
ncr-2, srx-125, R05F9.7, slc-28.2, pfd-1, olrn-1, T01C3.2, Y59A8B.12, C46C2.5, C54G10.1, inx-14, Y18H1A.11, K08C9.2, nduf-5, deg-1, F52C9.3, Y48A6B.3, srg-1, scav-3, C53D6.5, irld-12, srh-104, F40H3.3, Y106G6H.13, nhr-290,
dylt-1, Y17D7B.4, str-56, T13F3.4, C08F8.2, clec-223, Y54G11A.3, itsn-1, haf-9, ZC53.2, F22B7.3, C02B10.6, Y54G2A.12, Y37F4.4, C06E2.5, sri-73, col-2, srv-9, cox-19, F46C8.8, mrps-35, pink-1, R10F2.4, F15A4.5, T28A8.8,
flp-26, srw-54, arv-1, F56A8.4, F54E2.1, slc-36.2, aexr-3, ZK1098.9, T23G11.7, srd-42, srr-4, Y32B12C.1, C17E4.2, clec-103, C30G4.5, flwr-1, B0228.9, nipa-1, F56F11.4, zhit-3, Y48G9A.11, Y53C10A.6, nas-8, C30E1.2, ZC518.4,
sri-1, clc-28, ssp-34, vps-37, T02G5.7, C46G7.2, srx-21, kin-16, K09C8.7, ZK616.61, Y54G2A.10, C08B11.9, F22E5.12, F55G7.1, tes-1, age-1, npr-41, C28F5.1, fbxb-92, twk-49, M04B2.4, calu-2, C43H6.4, hmp-1, srw-96,
Y41C4A.17, ssq-3, eakr-2, hlb-1, F54H12.7, T18D3.9, H19J13.2, C01G10.14, C35A11.4, F57G9.3, pudl-2, tbb-4, col-53, C32B5.15, C26C6.10, myo-5, mod-1, faah-1, irg-2, qua-1, gpa-15, dmsr-13, ugt-22, fln-2, srbc-67,
vha-17, clec-162, set-6, T13F2.4, M05D6.1, ins-15, C03F11.4, srh-269, znf-706, nhr-13, ins-8, srd-59, T13G4.4, T24E12.6, ZK1127.5, Y17G7B.3, pacl-1, Y67D8C.1, D1081.11, moc-3, par-4, igcm-3, nlp-36, nas-6, C01G6.3,
Y50D4B.2, srg-40, inx-22, Y19D10B.6, dsl-6, dyn-1, ser-1, F09E10.1, ZC155.4, alx-1, tofu-4, C04E6.4, sma-3, aat-4, acl-3, F43G6.10, W05B2.7, F56D2.8, C53H9.2, T08G2.2, chtb-3, K08D10.11, nsy-4, T25D10.1, C28A5.1,
frm-3, F21H7.2, F54B8.1, clec-70, R04A9.6, pas-6, eng-1, Y51H7BR.7, Y51H7BR.8, Y9D1A.2, nsph-3.2, elt-1, srx-23, Y68A4A.13, egli-1, lgc-50, T11F8.1, srlf-2, meg-3, smg-3, T15D6.1, eif-2Balpha, B0198.2, C03B1.7, ttr-58,
C16A11.7, ogdh-1, fog-3, F14B6.6, C45H4.18, F32B5.3, faah-6, gcp-2.1, fkb-7, dpy-3, aexr-1, wee-1.3, depd-5, C09H5.1, ZK470.6, oac-17, lag-1, ZK131.11, sec-10, T24A6.7, Y26G10.1, C04A2.15, fbxb-114, tag-344, clec-119,
str-228, clc-5, ceh-5, nhr-43, snu-23, F38C2.4, R05D8.11, F54H12.8, sptf-1, Y54G2A.36, zfyv-19, clp-6, srab-18, ZK849.6, arc-1, col-163, clec-8, nhr-15, arx-6, frpr-17, EEED8.15, mrpl-9, ZK1127.4, exos-2, tmc-2,
acin-1, math-40, T10E9.1, M05D6.9, misc-1, frm-1, nssp-87, rnf-126, fbxa-221, sdz-26, T13C5.7, aptf-2, C55A6.1, T08D2.5, ZK1240.8, math-33, ptr-5, srw-134, F44E7.12, lin-28, T07E3.2, ftr-1, fbxb-33, mct-2, str-214,
srh-35, T06G6.4, F33D4.4, F49C12.9, T10C6.7, F21D9.11, Y54G11A.4, slc-36.5, F53C11.1, aph-2, F44E2.10, srx-36, col-185, srt-47, unc-103, parp-1, T05H4.15, aha-1, nspa-4, gsy-1, rnh-1.3, T05B11.7, lbp-4, str-47, hmg-1.2,
srw-31, lido-16, mag-1, pfk-1.1, srx-17, B0348.2, spr-4, tns-1, mrpl-44, K10G9.2, col-143, str-217, maph-1.3, copz-1, nhr-89, F22E5.21, clec-260, faah-5, nos-1, F59B1.4, zim-3, glo-3, ascc-1, F59A6.10, fbxa-161,
Y55B1AR.4, K04E7.1, B0454.26, mboa-2, K12B6.8, tbx-34, pxf-1, F55F8.3, nhr-223, dgn-1, Y40B10A.5, K10C9.1, str-46, sru-11, T23E1.2, C06E2.9, smut-1, Y48C3A.20, rec-1, srz-67, C36B7.6, irld-40, srx-47, F37D6.4, F57B1.8,
flp-4, Y54E10A.6, F12D9.2, sox-2, dsl-1, Y40C7B.5, mrpl-11, srd-36, Y57G11C.31, hpo-7, yop-1, mpst-5, srh-52, F59E12.3, T25E4.2, srg-25, T08B6.1, unc-5, glr-5, str-14, F53B2.5, T04C9.1, ZK218.7, F55B11.4, lgmn-1,
gur-5, T22C1.5, mus-101, fbxc-20, Y111B2A.21, F32D8.3, C30A5.4, fbxb-111, egl-30, chil-26, R08C7.12, sup-46, C25A11.2, ttr-8, R10E11.5, T08E11.1, Y40H7A.4, F14H8.8, dnj-7, F55C5.10, chtl-1, dbr-1, srz-31, F41E7.9, tres-1,
syg-2, C45B2.6, ocr-1, algn-9, K09C4.5, C18D11.9, cpsf-4, lron-10, col-85, scl-5, srx-32, gst-29, T07A5.1, rps-13, gfl-1, F18E9.3, ZK858.2, F25E2.2, F59A7.11, F52E1.3, H01G02.4, Y47C4A.1, clec-131, R102.6, F44D12.2,
T26E3.10, zmp-6, ZK757.1, anoh-1, F43E2.6, JC8.16, ZK1248.19, T01B10.5, nlp-61, rrf-3, T27A1.1, sqd-1, mpst-1, str-20, lgc-24, sft-1, AH6.17, ptr-4, smim-14, F49E2.5, ins-17, srg-56, tsp-7, srw-90, T12D8.10,
T01C8.2, Y60A9.3, del-10, srh-127, chdp-1, ceh-43, irld-60, rskn-1, irld-9, fbxa-178, F36F2.1, rsd-6, nhr-60, R07B1.5, F35C11.2, fbxa-184, C17F4.7, mdt-31, Y110A7A.15, nmat-1, swt-7, T16G12.10, spig-10, B0507.7, ttbk-3,
pat-2, srbc-1, F07E5.9, bath-27, ari-1.1, mltn-11, 21ur-12508, dsl-7, taf-12, mig-17, C14C10.1, tiar-1, K12H6.6, ceh-2, F23D12.4, K06H6.1, srz-29, snn-1, msi-1, eif-3.J, unc-83, pals-24, gst-41, F13H8.3, C16A11.4,
B0205.4, F22B3.7, fozi-1, T10E9.8, klu-1, str-225, srw-85, mel-46, bli-5, flp-10, sek-5, F14H3.14, F49E10.4, str-229, mdt-22, T05E12.9, H35B03.2, snt-1, decr-1.2, F31D5.6, nhr-283, rpl-35A, dlc-1, cye-1, F02E9.7,
E04F6.6, mltn-12, tsp-15, tyms-1, T02H6.7, Y57A10A.13, nhr-238, symk-1, rde-3, sup-26, C05D12.4, col-116, C44C10.11, C28D4.10, mtch-1, Y22D7AL.12, C17G1.14, cyp-35A1, C44F1.1, srw-73, ech-5, C34C6.10, T06A10.106, sut-1, srg-48,
clec-29, ulp-1, grd-1, znf-474, R13H4.2, C55B6.4, T12A7.2, H25K10.1, ppt-1, F38B7.10, C33H5.1, rml-3, F46F5.4, prp-21, slo-2, cpg-18, ZC434.3, M01G4.1, ram-2, asp-4, math-32, R09D1.12, Y105C5A.10, cutl-16, haao-1,
F34D10.9, mdt-30, Y45G5AL.1, taf-5, Y57G11C.14, F35C11.3, Y37E11AM.3, srbc-10, wdfy-3, hrpk-1, C05E4.7, T27A1.2, trx-1, srh-24, K07B1.8, Y73B3A.9, F21D9.1, Y37A1A.4, clec-62, atat-2, nhr-79, C43E11.5, F13H10.6, C16C8.21, alh-3,
R09D1.13, Y60A9.1, M57.1, tbc-13, T26C12.3, C07D10.1, Y116A8C.44, tbx-30, C48B4.8, ZK287.7, fnta-1, nhr-141, ZK185.4, ZK1240.6, C41D7.1, mihp-1, F01F1.14, rpy-1, col-12, ave-1, C09E8.4, C06B8.2, mltn-8, B0244.4, T02C5.1,
C46E10.2, F49E8.6, F35E2.1, T24C4.3, col-54, srh-97, T25G12.1, Y53F4A.2, fbxa-192, clec-54, Y57G11B.2, Y47A7.2, K04C1.3, rnp-2, Y32B12B.8, tag-250, fbxa-8, Y6D1A.2, T09B9.3, sri-10, che-13, wve-1, his-56, gst-20, flp-13,
R03E9.2, C26C6.8, acaa-2, srh-303, srsx-12, Y73B6BL.29, col-168, ints-1, oac-49, T05A1.5, C02F4.5, C47A10.16, dyf-4, Y39A1A.2, K02B2.6, Y5H2B.3, ZK892.3, glo-1, bus-28, dbd-11, F54C1.8, zipt-15, itr-1, K11H12.4, srz-20,
cey-1, nhr-42, mlt-4, R07A4.3, nas-28, sdz-11, ska-1, T05C12.11, Y116A8B.4, clec-33, lpin-1, aman-2, B0238.9, C36B1.13, M153.5, D1054.1, Y26E6A.2, B0432.11, sra-34, F26F4.8, F52B5.2, pif-1, W06A7.2, F13A2.4, ebp-3,
Y59E9AL.36, sptl-3, T25B9.6, C06B3.16, F14E5.8, ZK1236.1, K05F1.8, K02E2.8, pkc-2, nspe-7, lpd-8, F36A4.3, C53A5.17, F41G3.19, fbxb-69, C23H5.12, morc-1, nssp-77, cutl-24, fbxa-27, C39D10.7, T22C1.6, W05B10.4, cyp-14A2, Y14H12A.2,
F01F1.11, decr-1.1, R09E10.13, drh-1, hum-7, col-171, ZK1037.6, rde-10, maea-1, T24E12.1, Y38F1A.7, C15C8.8, Y37A1A.2, lips-15, Y106G6D.6, K02D10.3, ceh-20, T16H12.2, T05A7.7, Y43C5B.3, cni-1, bbln-1, sre-30, ZK637.14, F39G3.4,
R09H3.2, C17H12.5, comp-1, K11H12.6, F53A9.8, kola-3, cyp-14A4, fncm-1, trpl-4, Y105C5A.1270, B0348.1, gldi-6, Y39G10AL.1, C54C8.4, fbxa-51, npp-15, arrd-3, acl-1, klf-1, rps-16, F56C4.2, F53B1.8, par-1, haf-2, gcna-1,
mecr-2, Y51B9A.6, R04B3.3, T19B10.12, mms-19, rnf-113, ctf-8, F49H12.4, somi-1, cnd-1, cec-7, ZK792.4, C05E4.15, acn-1, D2023.3, ubc-25, Y95D11A.3, R08D7.7, ZC513.14, srw-109, oac-52, hpr-17, clu-1, str-165, dod-17,
D1046.2, K11D12.6, acp-6, unc-30, prmt-4, clh-5, nhr-277, pro-2, B0285.3, C01B7.7, Y45F10B.15, srg-68, ugt-43, otpl-8, F20E11.5, Y87G2A.20, srsx-16, C26E6.12, slc-17.7, msp-64, mrps-2, acr-25, F56D3.1, R13H9.6, C08E8.11,
F02H6.6, lelo-3, srh-296, C45G9.4, srt-54, C39D10.8, C25D7.16, srg-13, pmk-1, srh-246, cyp-33C7, lron-6, nspe-6, lin-52, C03B1.9, F18E3.10, CD4.11, pqn-22, pfd-4, cdk-2, C01G6.2, hyls-1, T09E11.3, ifas-2, elt-2,
Y53G8AM.4, F14B8.6, fbxa-210, str-168, F55H2.8, str-245, sra-25, pqn-31, Y110A2AL.7, par-2, pot-1, ippk-1, deb-1, ints-2, Y37E11B.2, fkh-8, F36G9.7, D1081.4, F59B10.3, mstr-2, K10C3.5, F53B3.6, K12H6.4, grsp-1, polg-1,
gpd-3, cest-13, C04E7.3, fbxb-52, F46F5.12, Y73F8A.1159, lap-2, mapk-15, memi-3, nhr-94, W06G6.11, T04D1.2, clec-175, C34B7.1, C29H12.6, unc-34, srn-1, fbxa-112, ptr-22, C38D9.13, ZK185.5, C03B1.5, C26B9.3, gnrr-1, srx-12,
Y49F6B.2, dmsr-16, hum-4, F36D4.7, C34B4.5, mex-1, oac-3, lst-1, C18H7.14, T04D3.8, F20G4.2, col-13, gpa-9, Y58A7A.4, W09C3.7, irld-56, VC27A7L.1, vps-45, glb-2, srx-16, cuti-1, F35E2.8, avr-15, srsx-7, T04D3.5,
K07A1.15, srab-10, Y32B12B.1, ufc-1, cox-6C, irld-34, Y41D4B.17, tmem-189, K10G4.3, odr-1, unc-45, ugt-40, tsp-2, W02D3.4, pqn-21, ZK792.5, col-184, mrpl-54, spe-45, sri-77, srz-48, vps-34, irld-39, mfsd-13.2, acs-3,
egc-1, C34B4.3, lec-10, F46H5.2, sek-1, Y47D9A.5, mlcd-1, grl-31, srg-21, fat-3, crb-1, K08F4.12, ifa-3, daz-1, str-178, set-25, afd-1, R06A10.5, F26F2.7, K09C4.4, clec-180, T10G3.2, C35E7.2, cyp-33E3, lrp-1,
W02B12.16, odr-10, C54F6.6, pcp-2, pgap-2, T13H5.1, lgc-27, F09E5.3, clec-240, T10H9.1, D1014.2, sem-4, unc-42, ifd-1, lst-4, ctl-3, nex-1, srw-63, F13A2.3, C31H1.7, nuo-1, M01G12.5, sacm-1L, F21C10.6, spe-27,
rpl-22, C13A2.10, C08F11.10, nhr-221, W02H5.12, C18D4.4, nep-7, srd-75, F18E3.11, Y97E10AR.3, T02G5.15, F13H10.5, prhg-1, ztf-22, Y32H12A.8, npr-29, flp-32, asg-1, Y73B3A.16, uba-5, F23C8.11, tbh-1, smp-1, madf-3, R05G6.12,
C34C12.7, srh-115, mrps-15, zip-4, C18D11.7, W09C3.1, gck-2, C17E4.19, Y69A2AR.27, C49G7.10, nspb-12, cank-26, R08A2.5, tsp-1, mif-1, inx-17, T28C6.3, irld-63, pqn-90, chca-1, F37C4.5, ZK899.7, K08C7.6, W02H5.9, cya-1,
flh-3, nssp-44, srlf-33, Y116F11A.1, taf-6.2, srw-6, nhr-61, ZK287.1, fbxc-1, K09H11.10, W02D7.11, lir-1, mrps-34, Y6E2A.5, R09E10.2, T15D6.11, F42G2.7, srw-53, F10E9.4, K01B6.4, Y52B11A.19, twk-12, ify-1, C02B10.4, arp-1,
syp-5, acs-17, pam-1, Y45F10C.4, fbxa-141, mog-2, gip-2, F10G8.1, F21C3.6, srx-20, ifa-1, tni-3, uncp-18, srz-104, inx-18, ZK353.3, dpyd-1, unc-93, C25F9.5, T21C9.6, sop-2, sre-28, fpn-1.1, pmp-1, srx-9,
Y119C1B.10, R09F10.8, ceh-79, rps-7, sri-39, W10D9.1, mec-15, hmg-4, Y105C5B.5, lsd-1, F42C5.5, cyc-1, pfd-2, B0546.4, abhd-12, srw-142, srxa-18, npax-2, str-261, F47B8.5, tyr-1, bath-30, mtd-1, ahsa-1, lin-13,
T27F6.6, F31F6.3, B0554.2, math-1, tni-1, isy-1, srh-74, T27A10.2, sri-14, gar-2, srh-137, pgm-2, mafr-1, ces-1, ttr-37, R07C12.4, gst-17, F13E9.19, Y57G11C.30, R05D3.6, Y44A6D.5, dpy-14, ZC204.14, T09E8.4, F10G7.12,
sec-3, daf-7, F58A6.2, ccb-1, sri-15, F56D5.5, clec-35, vha-3, fbxa-101, E02H9.2, math-35, C33G3.6, nsph-2, dnj-23, catp-1, R08C7.5, fbxa-66, col-34, bah-2, F55H12.4, T27A8.2, srh-178, apr-1, ubc-8, F22H10.2,
srh-206, K09H11.9, Y4C6B.4, F56A11.6, D1069.3, spp-1, suds-3, C05B5.16, gnrr-5, ife-4, math-26, lin-44, plk-3, flp-20, ttbk-8.2, mog-7, fkb-5, nhr-72, hlh-12, C39D10.5, D1086.10, F13H10.1, npr-28, VB0395L.1, Y6B3B.1,
deg-3, F59E12.6, H12D21.6, srab-3, prp-8, ZK688.4, dpm-3, C50F2.5, 21ur-14945, T21H3.5, dlc-5, ZK1251.3, W04B5.2, sra-33, Y73B6BL.27, pqn-71, T20F10.2, tlk-1, ttbk-2.1, unc-13, srw-15, D1086.8, fbxa-35, crn-1, irg-1,
F47F2.3, F21D12.2, casc-3, F32H2.10, F52F12.9, AH9.6, srh-98, F02C12.3, F25B3.2, brc-2, Y37H2A.11, lid-1, pqn-78, C40A11.6, mig-1, dog-1, R119.1, K08C9.5, T23F2.2, K05G3.1, str-2, memb-2, Y39B6A.9, Y48C3A.1, F36H5.14,
syp-1, srbc-48, srxa-11, Y18D10A.23, T25B9.1, B0244.7, ostf-4, srbc-33, F55A11.4, srg-7, R13A1.10, lgc-30, C55B6.1, ins-2, cht-2, Y38F2AL.6, C50F2.2, F55G11.10, arrd-24, F26D11.2, lips-8, K07E8.1, C02F5.10, sto-6, unc-52,
F42A6.5, vep-1, slc-25A51, T22B2.2, F53G2.3, fbxb-59, ugt-44, C05B5.1, pqn-67, W05H12.1, C15F1.5, ztf-20, vhl-1, T02H6.5, F11D5.5, exc-13, Y94H6A.12, K04H4.5, glr-4, T20B6.2, fbxc-12, tbx-36, acdh-13, F21E9.2, rpl-32,
kreg-1, R07B1.7, Y62H9A.13, fut-6, F44E2.6, C25B8.8, str-224, T13C5.10, mrpl-49, srx-130, W08D2.11, F35E2.5, mce-1, C50D2.10, M05B5.1, clk-2, cfap-20, fbxa-202, B0285.6, Y6G8.15, him-17, C48E7.7, C18H7.4, T11F8.2, Y53H1B.2
